Organism: Rattus norvegicus
Source: Gene Ontology annotations
Aspect: molecular function
Evidence codes: EXP inferred from experiment; IBA biological aspect of ancestor; IEA electronic annotation; ISO sequence orthology

Genes annotated directly (1):
- Hmgcr (3-hydroxy-3-methylglutaryl-CoA reductase): enables, EXP PMID:4019513; IEA; IBA; ISO

GO term: hydroxymethylglutaryl-CoA reductase (NADPH) activity
Catalysis of the reaction: (R)-mevalonate + CoA + 2 NADP+ = (S)-3-hydroxy-3-methylglutaryl-CoA + 2 H+ + 2 NADPH.
Identifier: GO:0004420
Parent terms: is a oxidoreductase activity, acting on the CH-OH group of donors, NAD or NADP as acceptor
